# combined oxidative phosphorylation deficiency 10

Organism: Rattus norvegicus
Source: Alliance of Genome Resources disease annotations
Evidence codes: IEA electronic annotation

A combined oxidative phosphorylation deficiency characterized by hypertrophic cardiomyopathy and lactic acidosis that has material basis in homozygous or compound heterozygous mutation in the MTO1 gene on chromosome 6q13.

Associated genes (1):
- Mto1 (mitochondrial tRNA translation optimization 1): implicated via orthology, IEA based on MTO1 (Hsa)

Identifier: DOID:0111480
Synonyms: COXPD10; infantile hypertrophic mitochondrial cardiomyopathy, and lactic acidosis; mitochondrial hypertrophic cardiomyopathy with lactic acidosis due to MTO1 deficiency; MTO1-RELATED CONDITION
Parent terms: is a autosomal recessive disease; is a combined oxidative phosphorylation deficiency
